Organism: Danio rerio
Source: FishEnrichr library GO Biological Process 2018
Set type: genes annotated to a Gene Ontology biological process

Genes (15):
- amdhd2 (amidohydrolase domain containing 2)
- chst1 (carbohydrate sulfotransferase 1)
- chst2a (carbohydrate sulfotransferase 2a)
- chst2b (carbohydrate sulfotransferase 2b)
- chst3a (carbohydrate sulfotransferase 3a)
- chst3b (carbohydrate sulfotransferase 3b)
- chst6 (carbohydrate sulfotransferase 6)
- chst7 (carbohydrate sulfotransferase 7)
- gnpda1 (glucosamine-6-phosphate deaminase 1)
- gnpda2 (glucosamine-6-phosphate deaminase 2)
- gnpnat1 (glucosamine-phosphate N-acetyltransferase 1)
- mgat3a (beta-1,4-mannosyl-glycoprotein 4-beta-N-acetylglucosaminyltransferase a)
- mgat3b (beta-1,4-mannosyl-glycoprotein 4-beta-N-acetylglucosaminyltransferase b)
- renbp (renin binding protein)
- si:ch73-62b13

Gene set: N-acetylglucosamine metabolic process (GO:0006044)
